microRNA set: Grhl2
Species: Mus musculus
Database: miEAA, TransmiR Transcription factors precursor

microRNAs (12):
- mmu-mir-122
- mmu-mir-7007
- mmu-mir-6961
- mmu-mir-702
- mmu-mir-6912
- mmu-mir-6917
- mmu-mir-139
- mmu-mir-203
- mmu-mir-3569
- mmu-mir-6940
- mmu-mir-6931
- mmu-mir-203b
